Gene list: PMC10043000-41598 2023 30904 MOESM1 ESM.docx-1-Down-regulated DEGs
Species: Homo sapiens
Database: Enrichr library Rummagene signatures
Study: PMC10043000
Set type: gene sets mined from supplementary tables of open-access papers
Resource: https://rummagene.com/

Labelled down (51):
ACO2 AMD1 ANKRD49 AP2A2 APOO ATP1A1 ATP6V1B2 BCAS2 BRAP CACNG3 CDC40 DHRS7 DUSP6 ECHDC1 GSTM3 HLF HNRNPL HRG HSD17B4 ITPKA LAMB1 LAMTOR3 MAP1LC3B MAP1LC3B2 MAP2K1
MCCC1 MRPL40 MTX2 NDUFV2 NSG1 OSBPL9 PCDH8 PEBP1 PEX11B PRMT7 PRR11 RAD51C RWDD2A RWDD2B SCG5 SEC31A SF3B1 SGCE SLC35B1 SRP54 THY1 TRO TUBA1C UNC13A USP8
ZWINT
